Relations of Homo sapiens NAP1L3 in curated interaction databases, through Pathway Commons

NAP1L3 interacts with BEND7 (IntAct/BioGRID) [PMID 21516116]; CT45A5 (BioGRID) [PMID 33961781]; DNM2 (IntAct) [PMID 32814053]; EN1 (BioGRID) [PMID 33961781]; ERCC4 (BioGRID) [PMID 33961781]; FAM9A (IntAct/BioGRID) [PMID 26186194, 28514442, 33961781]; FBL (IntAct/BioGRID) [PMID 26186194, 28514442, 33961781]; GFAP (IntAct) [PMID 32814053]; H2BW1 (BioGRID) [PMID 33961781]; JPH3 (IntAct) [PMID 32814053]; KCNE3 (BioGRID) [PMID 33961781]; MAGEA1 (IntAct/BioGRID) [PMID 26186194, 28514442, 33961781]; MECP2 (IntAct) [PMID 32814053]; NAP1L2 (IntAct/BioGRID) [PMID 32296183, 33961781]; NDUFV2 (IntAct) [PMID 32814053]; NFKBIL1 (BioGRID) [PMID 33961781]; NOG (BioGRID) [PMID 33961781]; NR3C1 (BioGRID) [PMID 31182584]; PLCD4 (BioGRID) [PMID 33961781]; PPIB (IntAct/BioGRID) [PMID 30021884]; SEC62 (BioGRID) [PMID 33961781]; SYT2 (BioGRID) [PMID 33961781]; TNIP2 (BioGRID) [PMID 27609421]; TSPYL1 (IntAct/BioGRID) [PMID 28514442, 33961781]; TSPYL4 (IntAct/BioGRID) [PMID 25416956].
NAP1L3 interacts with USP25 (IntAct) [PMID 35914814]; ZNF460 (BioGRID) [PMID 33961781].